Compound: SF1126
Species: Homo sapiens
Database: DGIdb

Targets (18):
- HRAS (HRas proto-oncogene, GTPase): JAX-CKB
- MTOR (mechanistic target of rapamycin kinase): inhibitor; MyCancerGenome, TTD, TdgClinicalTrial
- PIK3C2A (phosphatidylinositol-4-phosphate 3-kinase catalytic subunit type 2 alpha): inhibitor; MyCancerGenome
- PIK3C2B (phosphatidylinositol-4-phosphate 3-kinase catalytic subunit type 2 beta): inhibitor; MyCancerGenome
- PIK3C2G (phosphatidylinositol-4-phosphate 3-kinase catalytic subunit type 2 gamma): inhibitor; MyCancerGenome
- PIK3C3 (phosphatidylinositol 3-kinase catalytic subunit type 3): inhibitor; MyCancerGenome, TdgClinicalTrial
- PIK3CA (phosphatidylinositol-4,5-bisphosphate 3-kinase catalytic subunit alpha): inhibitor; MyCancerGenome, TdgClinicalTrial
- PIK3CB (phosphatidylinositol-4,5-bisphosphate 3-kinase catalytic subunit beta): inhibitor; MyCancerGenome, TdgClinicalTrial
- PIK3CD (phosphatidylinositol-4,5-bisphosphate 3-kinase catalytic subunit delta): inhibitor; MyCancerGenome, TdgClinicalTrial
- PIK3CG (phosphatidylinositol-4,5-bisphosphate 3-kinase catalytic subunit gamma): inhibitor; MyCancerGenome, TTD, TdgClinicalTrial
- PIK3R1 (phosphoinositide-3-kinase regulatory subunit 1): inhibitor; MyCancerGenome
- PIK3R2 (phosphoinositide-3-kinase regulatory subunit 2): inhibitor; MyCancerGenome
- PIK3R3 (phosphoinositide-3-kinase regulatory subunit 3): inhibitor; MyCancerGenome
- PIK3R4 (phosphoinositide-3-kinase regulatory subunit 4): inhibitor; MyCancerGenome
- PIK3R5 (phosphoinositide-3-kinase regulatory subunit 5): inhibitor; MyCancerGenome
- PIK3R6 (phosphoinositide-3-kinase regulatory subunit 6): inhibitor; MyCancerGenome
- PRKDC (protein kinase, DNA-activated, catalytic subunit): TdgClinicalTrial
- PTEN (phosphatase and tensin homolog): JAX-CKB
